Relations of Homo sapiens PRDX6 in MSigDB transcription factor motif sets, through Pathway Commons

PRDX6 has its expression controlled by CEBPA; ETV4; FOXF2; MAF; NR3C1.